maintenance of polarity of follicular epithelium (GO:0042248)
Drosophila melanogaster, FlyEnrichr library GO Biological Process GeneRIF Predicted zscore

Set type: genes predicted for the term from their co-expression with genes already linked to it

Genes (27):
- Akt (Akt kinase)
- aop (anterior open)
- babo (baboon)
- DIP2 (DISCO Interacting Protein 2)
- E2f1 (E2F transcription factor 1)
- fra (frazzled)
- fru (fruitless)
- fs(1)h (female sterile (1) homeotic)
- Ge-1 (Ge-1)
- InR (Insulin-like receptor)
- Kat60 (Katanin 60)
- Kdm2 (Lysine demethylase 2)
- kug (kugelei)
- kuz (kuzbanian)
- Map205 (Microtubule-associated protein 205)
- mop (myopic)
- Pak3 (Pak3)
- pod1 (pod1 coronin)
- RasGAP1 (Ras GTPase activating protein 1)
- robo1 (roundabout 1)
- sd (scalloped)
- spen (split ends)
- Src42A (Src oncogene at 42A)
- Taf4 (TBP-associated factor 4)
- tara (taranis)
- Vang (Van Gogh)
- Wnt5 (Wnt oncogene analog 5)
